Organism: Homo sapiens
Source: ChEA3 tissue library, brain
Content: genes co-expressed with the factor in samples of this tissue

Co-expressed genes (300):
RBBP4 COL6A6 PRELID3B RP11-656G20.1 KIAA0825 TIFA AIMP1P1 RP11-391J13.1 SLC16A8 PJVK TAS2R4 SMAP1 ADCY10P1 HPDL IGSF22 RRM2P4 OR7E115P RBM6 CLEC5A PTBP2 CTD-2349B8.1 RP11-244H18.4 RP11-752P2.2 DUOX2 RNPS1P1
RP11-261B23.2 SVIL2P RAD52 CTD-2026D20.3 DDX11L2 RP11-213G2.5 FAR1P1 CHD1L DCDC2B KRT8P12 ADH4 CLCN3P1 FRG1DP RBM39 ORMDL1 AC007386.3 DUXAP7 FBXO24 FOXG1 FRG1HP DDX11L10 RASAL2 GLDC SRPK1 SPDYE16
ARID1B PHIP SPATA1 ZEB1 FBXO16 FUT6 DEPDC4 CTA-313A17.3 ZNF225 HTRA4 COLEC11 RDH8 FANCM CCN5 C1orf167 AP000436.4 RP11-307A17.2 TTC6 AC243945.1 ANKLE1 CTD-2311M21.2 BCRP2 FANCL CFAP69 RP11-762H8.2
AC004076.7 IRX4 GSTO2 PKMP1 RP11-111M22.2 RPS4XP5 FDPS ZNF716 ACAD10 PRRG4 MCTP2 TMEM33 EYS HMGN2P31 ZNF280D ALPK1 PDE6A ATAD5 TCF21 TECRL N4BP2 SIGLEC11 TPH2 RP11-153M7.3 ZNF969P
DPY19L2 TNFRSF13C PARP2 C4orf36 AP000925.2 RPA3 ACOT11 CECR7 RP11-44F14.1 NXNL2 PKD1L2 ACSM2B RDH16 AL365202.1 AQP6 RP11-447H19.3 APOL4 TMPRSS12 TUBAP1 RP11-157L3.11 L3MBTL3 NLRP12 SYNC GALR1 DELEC1
XYLT2 ARMC8 NPIPB6 RP3-382I10.3 KCNK10 CASP2 FYB2 IARS2P1 ANKRD10 AL049794.1 REXO1L1P TUBA1A THOC2 TPRXL RP11-453N18.1 EMX1 ARID2 ESR2 ZNF589 C4BPB AL645728.1 ERVMER34-1 POTEG PAEP HAMP
RNPC3 HSPB9 MED4 CYB5R5 HSD17B2 ACSM2A KIAA0586 ZNF814 KIAA1143 EEF1A1P6 SPATA2P1 IQCF3 HCAR1 AKR1B15 DPM1 RBL1 OLA1P3 RP11-646I6.3 DENND2C TIGD1 CCL28 CFAP107 MTF2 ABHD12B SPAST
EYA3 CNOT9 TMEM236 RP11-490K7.4 RP11-484L7.2 AC013267.1 MARCKSL1P2 TBC1D15 RP11-749H20.3 NAIP BEND2 PMS2P1 RBM22P4 AC008072.1 ACTG1P14 CRISPLD2 MPPED2 MDM4 NR2E1 KRT8P20 SPATA6L ZC3H11D ACTBP8 AC109829.2 CYP1A2
RP11-368M16.3 TRIM24 MED18 TCF23 SHISAL2A RRN3P1 AP002962.1 DPYSL2 BCL11A IKZF3 KLHL28 TCAF2 UTS2B BICD1 FCAR RASSF6 AL137860.1 IPO5P1 CABP4 AC006026.1 AC016142.1 AC104981.1 AL133335.1 DUSP10 C5AR2
NOTO SCB-64M4.1 PLN AKR1D1 TP53BP1 GLIPR1L2 MIR1915HG RP11-455G16.1 OCLN LRRC70 TOB1 FANCI GLDCP1 NDUFV2P1 OR7D2 AC007040.11 KRT18P35 NDST4 CASP14 CTCFL SERPINA10 ARHGAP15 KIR3DX1 RBBP4P1 CEP57
TRAPPC3L NDC80 TOGARAM2 RASEF PROSER3 SLC30A2 CTC-359D24.3 ZNF286A ZNF284 LRRC74B KLRK1 VPS8 MTPAP GPC6 G6PC1 AKAP13 POMGNT1 RP11-351O1.4 BMP3 KCNA7 RP11-648O15.1 RP11-460E7.9 TNFRSF9 ANKRD62 CTC-281F24.3
TMEM182 RPL9P16 SRSF10 RP11-454F8.2 DIS3L RP11-673C5.1 CHP2 ZNF486 HINFP NHSL1 ACVR2A ZNF286B CLEC4C AL023806.1 CREB5 ALG10B AC066615.1 EFCAB3 LRRC25 TPTEP1 TIA1 SLC25A3P2 NOL4L SIGLEC8 RP11-15J10.9

Transcription factor: ZNF250 (zinc finger protein 250)
